GO term: intracellular pH reduction
Species: Gallus gallus
Database: Gene Ontology annotations
Description: Any process that reduces the internal pH of a cell, corresponding to an increase in hydrogen ion concentration.
Identifier: GO:0051452
Synonyms: cell pH reduction; cellular acidification; reduction of cellular pH; reduction of pH in cell
Parent terms: is a regulation of intracellular pH
Child terms with annotated genes: vacuolar acidification (19); endosomal lumen acidification (1); Golgi lumen acidification (2); phagosome acidification (5)
Aspect: biological process
Evidence codes: IBA biological aspect of ancestor; IEA electronic annotation; ISS sequence or structural similarity

Genes annotated directly (3):
- GPHRB (golgi pH regulator B): involved in, ISS; IBA
- TPCN2 (two pore segment channel 2): involved in, IEA
- TMEM87B (transmembrane protein 87B): involved in, IEA

Further genes annotated to more specific terms (26):
A0A8V0ZVA9, ATP6AP2, ATP6V0A1, ATP6V0A2, ATP6V0A4, ATP6V0D1, ATP6V0D2, ATP6V1B2, ATP6V1D, ATP6V1H, CLN5, CLN6, LAMP1, LAMP2, PPT1, RAB20, RAB38, RAB39A, RAB7A, SLC4A7, SLC9A8, TCIRG1, TMEM199, TMEM9, UBE3A,
VMA21
